Organism: Homo sapiens
Source: MSigDB 2026.2.Hs, GO molecular function

Members (5):
SLC10A5, SLC10A1, SLC10A6, SLC10A2, SLC10A3

Set: GOMF_BILE_ACID_SODIUM_SYMPORTER_ACTIVITY
bile acid:sodium symporter activity
Exact source: GO:0008508
